Organism: Homo sapiens
Source: Human Phenotype Ontology gene annotations

Genes with this phenotype in their diseases (3):
- FLI1 (Fli-1 proto-oncogene, ETS transcription factor): Peripheral primitive neuroectodermal tumor (ORPHA:370348, occasional)
- NAB2 (NGFI-A binding protein 2): Solitary fibrous tumor (ORPHA:2126, very rare)
- STAT6 (signal transducer and activator of transcription 6): Solitary fibrous tumor (ORPHA:2126, very rare)

Phenotype: Pelvic mass
An abnormal enlargement or swelling in the pelvic region.
Identifier: HP:0031501
Parent terms: is a Abnormal abdomen morphology
